Organism: Mus musculus
Source: miEAA, GO Annotations indirect mature

microRNAs (75):
mmu-let-7b-5p, mmu-let-7e-5p, mmu-miR-1190, mmu-miR-124-3p, mmu-miR-126a-3p, mmu-miR-129-5p, mmu-miR-136-5p, mmu-miR-148a-3p, mmu-miR-148b-3p, mmu-miR-152-3p, mmu-miR-15a-5p, mmu-miR-15b-5p, mmu-miR-16-5p, mmu-miR-17-5p, mmu-miR-181a-5p, mmu-miR-1892, mmu-miR-1894-5p, mmu-miR-1902, mmu-miR-1906, mmu-miR-1907, mmu-miR-1954, mmu-miR-195a-5p, mmu-miR-1960, mmu-miR-1968-5p, mmu-miR-19b-3p,
mmu-miR-203-3p, mmu-miR-207, mmu-miR-212-5p, mmu-miR-214-3p, mmu-miR-223-3p, mmu-miR-26a-5p, mmu-miR-29a-3p, mmu-miR-29b-3p, mmu-miR-301b-3p, mmu-miR-30e-5p, mmu-miR-3108-5p, mmu-miR-320-3p, mmu-miR-322-5p, mmu-miR-329-3p, mmu-miR-337-3p, mmu-miR-338-5p, mmu-miR-342-3p, mmu-miR-343, mmu-miR-3473c, mmu-miR-34b-5p, mmu-miR-362-3p, mmu-miR-362-5p, mmu-miR-377-3p, mmu-miR-409-5p, mmu-miR-421-3p,
mmu-miR-466d-5p, mmu-miR-466f, mmu-miR-466f-3p, mmu-miR-466h-5p, mmu-miR-466i-5p, mmu-miR-466j, mmu-miR-466k, mmu-miR-466l-5p, mmu-miR-466m-5p, mmu-miR-466n-5p, mmu-miR-467f, mmu-miR-497a-5p, mmu-miR-5098, mmu-miR-5120, mmu-miR-666-3p, mmu-miR-669f-3p, mmu-miR-669m-5p, mmu-miR-677-5p, mmu-miR-706, mmu-miR-709, mmu-miR-758-3p, mmu-miR-761, mmu-miR-802-5p, mmu-miR-883a-5p, mmu-miR-9-5p

microRNA set: cell adhesion mediated by integrin (GO:0033627)
